# SW1271 LUNG

Organism: Homo sapiens
Source: Enrichr library Cancer Cell Line Encyclopedia
Set type: genes highly expressed in a cancer cell line relative to other lines
Resource: https://portals.broadinstitute.org/ccle/home

Genes (64):
MARCHF4, AAR2, AKNAD1, ANGPTL4, APRG1, BATF2, CAPS2, CATSPER1, CATSPER3, CDH4, CDK15, CEP250, CEP295, CFLAR-AS1, CHRNB1, COL13A1, CWC15, CYP27C1, DELE1, DYNLRB1, E2F1, EIF6, ELK3, ESAM, FAM225A,
FBXL8, GBX2, GUSBP5, IL31RA, KDM4D, KLRC3, LINC00687, LOC100128640, LOC100128653, LOC100130938, LOC100134259, LOC100289341, LOC100505908, LOC100506860, LOC152225, LOC284080, LOC285441, LOC285548, MED17, MEI1, MPP4, MRE11, NALCN, NRG2, PDE2A,
PIGU, PRKCE, RAET1E, SCN5A, SH3BP5L, SH3TC2, SPDL1, STAG3, TRPC4AP, TWIST2, TXK, TXNRD2, VSTM1, WDR35
